Hdac1
Mus musculus, miEAA, NPInter mature

microRNAs (6):
mmu-miR-19a-3p, mmu-miR-19b-3p, mmu-miR-200c-3p, mmu-miR-429-3p, mmu-miR-6382, mmu-miR-6389
